IFTAP (Homo sapiens): relations recorded in curated interaction databases

IFTAP interacts with ACTC1 (IntAct) [PMID 35016035]; APEH (IntAct) [PMID 35016035]; BTF3 (IntAct/BioGRID) [PMID 18433331]; CHMP2B (IntAct) [PMID 35016035]; GNPAT (IntAct) [PMID 35016035]; IFT122 (IntAct/BioGRID) [PMID 26186194, 28514442, 33961781, 35016035]; IFT140 (IntAct/BioGRID) [PMID 26186194, 28514442, 33961781]; IFT43 (IntAct/BioGRID) [PMID 26186194, 28514442, 33961781]; KNTC1 (IntAct) [PMID 35016035]; LANCL1 (IntAct) [PMID 35016035]; LRPPRC (IntAct) [PMID 35016035]; MFHAS1 (IntAct/BioGRID) [PMID 29513927]; PLK1 (IntAct/BioGRID) [PMID 26186194, 28514442, 33961781, 35016035]; POLR2A (IntAct/BioGRID) [PMID 18433331]; PPP1CC (IntAct/BioGRID) [PMID 21382349]; RO60 (IntAct) [PMID 35016035]; SEC23A (IntAct) [PMID 35016035]; SLC10A1 (IntAct/BioGRID) [PMID 21988832]; SLIRP (IntAct) [PMID 35016035]; SMARCC2 (IntAct/BioGRID) [PMID 21988832]; SSBP1 (IntAct) [PMID 35016035]; UBE2S (IntAct/BioGRID) [PMID 26186194, 28514442, 33961781]; USP11 (IntAct) [PMID 35016035]; WDR19 (IntAct/BioGRID) [PMID 26186194, 28514442, 33961781]; WDR35 (IntAct/BioGRID) [PMID 26186194, 28514442, 33961781].